# tRNA pseudouridine(13) synthase activity

Organism: Bos taurus
Source: Gene Ontology annotations
Aspect: molecular function
Evidence codes: IEA electronic annotation; ISS sequence or structural similarity

Catalysis of the reaction: uridine(13) in tRNA = pseudouridine(13) in tRNA.

Genes annotated directly (1):
- PUS7 (pseudouridine synthase 7): enables, IEA; ISS

Identifier: GO:0160150
Parent terms: is a tRNA pseudouridine synthase activity
